abscisic acid biosynthetic process
Arabidopsis thaliana, Gene Ontology annotations

The chemical reactions and pathways resulting in the formation of abscisic acid, 5-(1-hydroxy-2,6,6,trimethyl-4-oxocyclohex-2-en-1-y1)-3-methylpenta-2,4-dienoic acid.

Identifier: GO:0009688
Synonyms: abscisic acid anabolism; abscisic acid biosynthesis; abscisic acid formation; abscisic acid synthesis
Parent terms: is a abscisic acid metabolic process; is a sesquiterpenoid biosynthetic process; is a apocarotenoid biosynthetic process; is a monocarboxylic acid biosynthetic process; is a olefinic compound biosynthetic process; is a tertiary alcohol biosynthetic process
Aspect: biological process
Evidence codes: IBA biological aspect of ancestor; IEA electronic annotation; IMP mutant phenotype; ISS sequence or structural similarity; TAS traceable author statement

Genes annotated directly (10):
- AAO3 (abscisic aldehyde oxidase 3): acts upstream of or within, IMP PMID:11050171
- ABA1 (zeaxanthin epoxidase (ZEP) (ABA1)): acts upstream of or within, TAS PMID:11779861 | involved in, IEA; IBA
- ABA2 (NAD(P)-binding Rossmann-fold superfamily protein): acts upstream of or within, IMP PMID:9159947 | involved in, IBA
- ABA3 (molybdenum cofactor sulfurase (LOS5) (ABA3)): acts upstream of or within, IMP PMID:8893542
- ABA4 (abscisic acid (aba)-deficient 4): acts upstream of or within, IMP PMID:17470058 | involved in, IBA
- NCED2 (nine-cis-epoxycarotenoid dioxygenase 2): acts upstream of or within, ISS PMID:12834401
- NCED3 (nine-cis-epoxycarotenoid dioxygenase 3): acts upstream of or within, IMP PMID:18854047; ISS PMID:12834401 | involved in, IEA
- NCED5 (nine-cis-epoxycarotenoid dioxygenase 5): acts upstream of or within, TAS PMID:12834401; IMP PMID:19571312
- NCED6 (nine-cis-epoxycarotenoid dioxygenase 6): acts upstream of or within, TAS PMID:12834401
- NCED9 (nine-cis-epoxycarotenoid dioxygenase 9): acts upstream of or within, TAS PMID:12834401

Shown not to apply (1):
- SDR3 (NAD(P)-binding Rossmann-fold superfamily protein): involved in, IMP PMID:22153241
